Transcription factor: ZNF311 (zinc finger protein 311)
Species: Homo sapiens
Database: ChEA3 tissue library, retina
Content: genes co-expressed with the factor in samples of this tissue

Co-expressed genes (300):
TMEM218, HNRNPA1L2, CCDC34, TRIM45, PTF1A, ZNF300, AGER, RBM17, MARCKS, MYB, TTC14, CYP2R1, CCDC14, MSANTD2, RP11-488L18.6, RP11-248C1.3, ANAPC4, PHTF1, CCNA1, NWD2, TFDP2, C8orf44, BCHE, OR7E7P, FNBP1L,
MTERF2, TRIM71, TEKT2, LRRCC1, GLYATL1P2, ZFTA, FOXN4, UHRF2, C5, ENKUR, KLRA1P, SCN3A, ERV3-1, HMGB1, PAX6, NEUROG2, HECTD2, ZNF117, CUX2, SEPHS1, DTX4, HNRNPA0, POLB, LRRN3, MACROH2A2,
CCNL2, GPR161, WDR19, PCDHB15, SLC10A7, PURG, EPHA5, HNRNPDL, DMTF1, FGFBP3, SOX2, NPY5R, SORCS1, P2RY12, RAF1, CYP4F25P, PRSS45P, SUPT20H, SPIN1, CPAP, NEK3, PLXNC1, RP4-635E18.9, PPIEL, CZIB,
ADAM1A, ZHX2, ASCL1, VASH2, AIF1L, MSH5-SAPCD1, GLI3, POU3F2, PCDHB12, MEX3A, TIA1, CNR1, ZSCAN9, DYNC1I2, STX7, STX18, RP11-524C21.1, ZC2HC1A, RCBTB2, RBM5, AGPAT4, CXCR4, PPWD1, METAP1D, TOX,
EIF3EP1, RP11-488L18.3, RBM4B, TRIM24, ZNF697, EXOSC8, RP11-562I5.1, SESTD1, ZNF84, ARGLU1, LGR4, MAP3K7, SFPQ, WDR48, PNISR, ZNF251, FZD5, E2F8, MTMR9LP, CEP41, ENPP7P2, GLI1, ARHGAP21, PROKR1, ARHGEF26,
HNRNPH1, TMTC2, FAM149B1, ADHFE1, MAB21L1, RP11-142C4.4, SNCAIP, FAM76B, EXOC1, PCGF3, RP4-665N4.4, ZRANB2, TAC1, E2F5, NAALAD2, NKTR, ATP6V1B1, ASTE1, ZNF202, HNRNPA1, BUD13, EZH2, MIR1915HG, RP11-213G2.5, AC069257.6,
PLPPR1, CLK1, RPS4XP16, PDE7A, TPTE2P1, TAS2R5, CTD-2517O10.5, PTMA, ADGRA3, RP11-3B12.4, DLL1, ING3, MBD4, LGR5, CNIH2, SRSF7, RSPH9, MRPS31P4, SENP7, SPAG17, CCDC152, KLHL7, RP11-480N24.4, BCL7A, TARDBP,
KCNMB4, RIMKLB, HDAC2, MARCKSL1, MRPL9P1, MED28, ANKRD49, ING4, ZNF704, MMP16, ZBTB39, NFYB, BEND7, NUP210P3, FYN, STMN1, TUBA1A, AC068134.10, SRSF11, TRA2A, LMNB1, PTPRD, CR848007.2, NSD3, LRRTM2,
WASF1, NRARP, ADGRL2, SCUBE3, NHLRC3, PTPRQ, RPSAP41, RP11-798K23.5, METTL17, APAF1, CGGBP1, RP11-574K11.31, MASP2, BTNL2, ZFP62, CREBZF, GLYATL1B, AP002530.2, PCDHB18P, GTF2IP1, SMTNL1, C2CD5, RPS3A, CTC-493P15.2, ABCA11P,
ZIC2, AHSA2P, MAML1, ATXN7L2, DPY19L2P1, SF3B1, TMEM169, RNPC3, RP11-195B21.3, CLK2, SOX4, RP11-551L14.8, SRSF3, GNRH1, SNRPGP10, PRSS42P, PTPRO, MAPK8, NES, CNOT10, EIF4G2, COL2A1, EED, EDRF1, MYBL1,
ZNF248, NR2E1, SULT1C4, RPL7, RP11-578O24.2, RP11-295P9.13, IFT80, PRDM13, GBA1LP, ZNF662, EPHB2, RBPJ, CCT6A3P, PCDHB10, MED23, CRIP3, NAA16, UBXN2B, MSANTD3-TMEFF1, HNRNPK, NDST4, ADGRA1, RIMS3, SLC25A36, CYP2C8,
ZNF3, HNRNPR, ADH1A, NAP1L1, GOPC, SREK1, MTNR1A, RP11-293D9.2, NSUN6, RGS17, CAVIN4, NAP1L4, FCF1P2, ZNF140, CCDC39, AADAT, NSMCE4A, TIAL1, ZNF22, SH3YL1, CTD-2195M15.1, TSTD2, RUFY2, TMTC4, PCDHB3
